Relations of Homo sapiens TREM1 in curated interaction databases, through Pathway Commons

TREM1 interacts with ASB9 (BioGRID) [PMID 33961781]; ATP12A (BioGRID) [PMID 33961781]; ECPAS (BioGRID) [PMID 33961781]; HSCB (IntAct/BioGRID) [PMID 28380382]; MZT2B (BioGRID) [PMID 33961781]; NR2F2 (BioGRID) [PMID 33961781]; RIGI (BioGRID) [PMID 32513696]; RTL8C (BioGRID) [PMID 33961781]; SEC11A (BioGRID) [PMID 33961781]; SEL1L3 (BioGRID) [PMID 33961781]; SPCS1 (BioGRID) [PMID 33961781]; SPCS2 (BioGRID) [PMID 33961781]; TTK (BioGRID) [PMID 33961781]; TUBGCP2 (BioGRID) [PMID 33961781]; TYROBP (IntAct/BioGRID/HPRD) [PMID 10799849, 11602640].